Gene set: RPS11A
Species: Saccharomyces cerevisiae
Database: YeastEnrichr library PPI Hubs BioGRID 2018
Set type: interaction partners of the named gene

Genes (57):
RPN11, KRR1, SSB2, ZUO1, ORC1, KAP123, LSM1, TIF35, SQS1, NOB1, RCL1, PAT1, SSA1, TOM1, RIO2, NOP14, LTV1, UTP9, KRI1, BRE5, ESF1, NOP6, ECM29, HOG1, SLA1,
CRM1, UTP22, UBP3, HRR25, TSR1, VAM6, SRO9, PRP43, NIP1, SBP1, NAM8, ASC1, PCF11, GIS2, TRM112, HHF1, GCD11, HRP1, DBP8, NOC4, PWP2, RPS0A, HEK2, SLF1, KRE33,
RPF2, RVB1, DHH1, TIF5, RNA14, ENP1, RAI1
